# primary autosomal recessive microcephaly 29

Organism: Xenopus tropicalis
Source: Alliance of Genome Resources disease annotations
Evidence codes: IEA electronic annotation

A primary autosomal recessive microcephaly that is characterized by small head circumference apparent at birth and associated with global developmental delay, impaired intellectual development, speech delay, and behavioral abnormalities and that has material basis in homozygous mutation in the PDCD6IP gene on chromosome 3p22.

Associated genes (1):
- pdcd6ip (programmed cell death 6 interacting protein): implicated via orthology, IEA based on PDCD6IP (Hsa)

Identifier: DOID:0051040
Synonyms: MCPH29
Parent terms: is a autosomal recessive primary microcephaly
